normal protein phosphorylation during cellular response to UV
Schizosaccharomyces pombe, PomBase single-locus phenotype annotations

A cellular process phenotype observed in the vegetative growth phase of the life cycle in which the phosphorylation of one or more specific proteins is normal (i.e. indistinguishable from wild type) during a cellular response to ultraviolet light.

Identifier: FYPO:0004230
Synonyms: normal protein phosphorylation during cellular response to UV during vegetative growth
Parent terms: is a normal protein phosphorylation during vegetative growth

Genes whose perturbation gives this phenotype (2):
- pdp1 (PWWP domain protein Pdp1): pdp1-F94A (amino_acid_mutation, Endogenous, western blot used in manual assertion) PMID:19250904; pdp1-W66A (amino_acid_mutation, Endogenous, western blot used in manual assertion) PMID:19250904
- sty1 (mitogen-activated protein kinase Sty1): sty1delta (deletion, Western blot assay) PMID:17369398
